GO term: cholesterol 7-alpha-monooxygenase activity
Species: Mus musculus
Database: Gene Ontology annotations
Description: Catalysis of the reaction: cholesterol + O2 + reduced [NADPH--hemoprotein reductase] = 7alpha-hydroxycholesterol + H+ + H2O + oxidized [NADPH--hemoprotein reductase].
Identifier: GO:0008123
Synonyms: cholesterol 7-alpha-hydroxylase activity
Parent terms: is a steroid 7-alpha-hydroxylase activity; is a oxidoreductase activity, acting on paired donors, with incorporation or reduction of molecular oxygen, reduced flavin or flavoprotein as one donor, and incorporation of one atom of oxygen
Aspect: molecular function
Evidence codes: IBA biological aspect of ancestor; IDA direct assay; IEA electronic annotation; ISO sequence orthology; ISS sequence or structural similarity

Genes annotated directly (2):
- Cyp27a1 (cytochrome P450, family 27, subfamily a, polypeptide 1): enables, ISS
- Cyp7a1 (cytochrome P450, family 7, subfamily a, polypeptide 1): enables, IDA PMID:11279518; IDA PMID:12114517; IDA PMID:15845870; IEA; 3 more
